Organism: Xenopus tropicalis
Source: Gene Ontology annotations
Aspect: biological process
Evidence codes: IBA biological aspect of ancestor; IEA electronic annotation

Genes annotated directly (3):
- cdc14a (cell division cycle 14A): involved in, IBA
- cdc14b (cell division cycle 14B): involved in, IBA
- mad2l1bp (MAD2L1 binding protein): acts upstream of or within, IEA

GO term: regulation of exit from mitosis
Any process involved in the progression from anaphase/telophase to G1 that is associated with a conversion from high to low mitotic CDK activity.
Identifier: GO:0007096
Parent terms: is a regulation of mitotic cell cycle phase transition
Regulates: regulates exit from mitosis
